HP_POSTERIOR_POLAR_CATARACT
Homo sapiens, MSigDB 2026.2.Hs, Human Phenotype Ontology

Posterior polar cataract. A polar cataract that affects the posterior pole of the lens. [https://orcid.org/0000-0002-0736-9199]

Exact source: HP:0001115

Members (9):
CRYAB, LIM2, APC, BBS2, PITX3, EPHA2, ZBTB20, ITM2B, VIM
